Organism: Homo sapiens
Source: DisGeNET, curated associations
Class: Disease or Syndrome

Associated genes (5):
- LIPC (lipase C, hepatic type): score 0.50; CTD; 1 papers
- PON1 (paraoxonase 1): score 0.50; CTD; 1 papers
- CETP (cholesteryl ester transfer protein): score 0.31; CTD; 2 papers
- APOC3 (apolipoprotein C3): score 0.30; CTD; 1 papers
- PPARA (peroxisome proliferator activated receptor alpha): score 0.30; CTD; 1 papers

Disease: Hyperlipoproteinemias
UMLS: C0020476
